peeling skin syndrome 2
Rattus norvegicus, Rat Genome Database disease ontology annotations

A peeling skin syndrome that has material basis in homozygous or compound heterozygous mutation in the TGM5 gene on chromosome 15q15.2.

Identifier: DOID:0070521
Synonyms: acral peeling skin syndrome; APSS; peeling skin syndrome, acral type; PSS2; TGM5-RELATED CONDITION; TGM5-RELATED DISORDERS
Parent terms: is a peeling skin syndrome
Evidence codes: ISO sequence orthology

Genes annotated directly (1):
- Tgm5 (transglutaminase 5): ISO from CTD; ISO from OMIM; ISO from ClinVar PMID:20164844
